Organism: Homo sapiens
Source: ChEA3 tissue library, hematopoietic
Content: genes co-expressed with the factor in samples of this tissue

Co-expressed genes (300):
ANAPC2, DCAF15, ELF4, PRXL2B, PNPLA2, HNRNPL, FBRS, PLPP7, REXO1, UBALD1, ATXN7L3, CHPF2, PRR7, RP11-779O18.2, TMEM259, GRK6, FURIN, GRK2, PLEKHM2, USP20, FZR1, JADE2, ZNF598, ABHD17A, TSC22D4,
SH3BP5L, INPPL1, CLASRP, KLF16, RALY, RAB5C, UBE2Q1, PPAN-P2RY11, ZNF865, CIC, PBX2, ACAP3, NDOR1, NEURL4, HNRNPUL1, CLCN7, SUN2, HDAC10, PPP6R1, TELO2, SLC75A1, UBE2CP2, ERF, MARK2, ARHGDIA,
U2AF2, DDX39B, RBMX2P1, MAF1, RAB35, FMNL1, EIF4H, ARHGEF2, KLF13, RP11-48B3.2, AKT1, NELFB, CSNK1G2, SDF4, PRMT2IP, DGKZ, PPP1R9B, SLC26A1, SF3A2, SBNO2, PKN1, ZNF768, RPS6P12, MBD6, LMF2,
SPI1, BAG6, STAC3, SF1, APH1A, ZNF787, ARHGAP33, RAB40C, RNF166, GMIP, ATXN2L, LENG8, ZNF777, ARHGEF1, CBX8, KCNAB2, SUPT5H, MAZ, EFHD2, CHMP4B, PRR12, RAP1GAP2, NAPRT, PRRC2A, ARHGEF18,
SCAF1, PPP1R12C, DPP7, ARHGAP4, DNM2, HSF1, LTB4R2, TRAF7, RP11-958N24.1, ZNF316, ZBTB7B, KIFC2, LRCH4, TMEM102, NOP53, SPATA2L, SCRIB, WASH5P, ARL8A, GNB2, GSK3A, BRD2, RP11-697E2.6, CAPN15, SART1,
RIN3, MAFG, RP3-431A14.4, SENP3, MOSPD3, PKD1P1, RP11-20I23.3, GNAI2, FOSL2, MIDN, PCBP1, KDM5C, HDGF, ZYX, RASAL3, TEPSIN, ELK1, SBF1, RP11-1212A22.1, ACADVL, ESRRA, ABHD16B, CH17-223I5.1, SNRNP70, USF2,
LASP1, YKT6, MTA1, SRRM2, MAPKAPK2, DLST, ISY1-RAB43, KLHL15, ARHGAP45, MSN, ZNF628, PTBP1, CNOT3, LIMD2, BNIP3P24, ADCK5, PTPN23, ANKRD6, OSBPL5, NPEPL1, H1-10, CORO1A, ITGAD, SLC38A10, FBXL19,
GNB1, ARFGAP1, TBC1D9B, ARF4P2, MEF2D, WDTC1, NOP9, LAMP1, MGAT4B, ZNF524, CICP14, PCNX3, PHRF1, MOB2, ARRDC1, UBAP1, CYBA, MAPK8IP3, ZC3H3, EEF2, AC093162.5, MYH9, SIRT6, KHSRP, USP19,
ZNF646, PHF1, SCYL1, RP11-640N20.6, MTSS2, RHOT2, MAFK, RPS2, CCAR2, CNN2P4, GNA15, MAN2B1, ZNF219, TREML2, CLPTM1, STRN4, CTC-281F24.5, NRROS, ULK1, LIPI, FLNA, PIEZO1, NDST2, NBEAL2, VASP,
MAML1, RGL2, PPP3R1, CEP131, GRINA, MID1IP1, ATP13A1, SPPL2B, RPL6P12, ZDHHC8, SNAPC2, TLE5, INO80E, CTD-2207L17.1, FOXO4, EHBP1L1, OS9, TPT1, RPS6KA4, PGAP6, GTPBP6, NSMAF, JUNB, RBM42, AP5B1,
AC000078.5, NFKBIL1, CORO1B, CPSF1, PNPLA6, CARD9, BNIP3P33, CNTF, CALM3, LEMD2, RP11-558F24.2, ACIN1, PARP10, SOWAHD, ACTN4, IMPDH1, TEX29, PLPPR2, MKNK2, RAB44, WDR81, PPP6R2, FBXW5, PTOV1, RPS2P5,
JUND, PPP1R15A, TRBV5-8, CCDC106, NCOR2, FKBP8, UBE2M, MAP7D1, SSH3, DAZAP1, FNTAP2, GANAB, CSNK1D, SMG5, PSMD3, MCL1, LRFN4, ACTR1B, CENPB, NACC1, MBOAT7, UPF1, CITED2, HNRNPUL2-BSCL2, DNAJC5

Transcription factor: ZNF784 (zinc finger protein 784)
